Organism: Homo sapiens
Source: Probes & Drugs

Targets (4):
- ACHE (acetylcholinesterase (Yt blood group)): biochemical pActivity 4.57
- BCHE (butyrylcholinesterase): covalent; biochemical pActivity 5.25
- MAOA (monoamine oxidase A): biochemical pActivity 4.25
- MAOB (monoamine oxidase B): biochemical pActivity 5.11

Compound: PD168455
